# GPRC5C

Organism: Homo sapiens
Source: miEAA, NPInter mature

microRNAs (8):
- hsa-miR-18b-3p
- hsa-miR-18a-3p
- hsa-miR-4298
- hsa-miR-3153
- hsa-miR-3125
- hsa-miR-1225-3p
- hsa-miR-1538
- hsa-miR-661
